Organism: Homo sapiens
Source: Enrichr library DisGeNET
Set type: genes associated with a disease
Resource: https://www.disgenet.org

Genes (58):
AKT1, ANO1, APC, AR, ATXN1, BAMBI, BCL2, BCL6, BMI1, BRAF, CASP3, CCN4, CCND1, COL18A1, CREB3L2, CSF1, CTNNB1, CTNNBIP1, EGF, ESR1, FAP, FOSL1, FOXO1, HNF4A, IFNA1,
IFNA13, IFNAR1, KDR, KIT, MAP3K8, MDK, MMP7, MT-CO2, PCNA, PDGFA, PDGFB, PDGFRB, PECAM1, PTGS2, REEP5, RET, ROR2, SAMD9, SERPINE1, SMAD2, SOX11, SULT1E1, TCF3, TCF7L1, TGFA,
TGFB1, TNF, TOP2A, TP53, VEGFA, WT1, ZIC1, ZIC4

Gene list: Fibromatosis, Aggressive
